serine-type carboxypeptidase activity
Candidozyma auris, Gene Ontology annotations

Catalysis of the hydrolysis of a single C-terminal amino acid residue from the C-terminus of a polypeptide chain by a catalytic mechanism that involves a catalytic triad consisting of a serine nucleophile that is activated by a proton relay involving an acidic residue (e.g. aspartate or glutamate) and a basic residue (usually histidine).

Identifier: GO:0004185
Synonyms: serine carboxypeptidase activity
Parent terms: is a carboxypeptidase activity; is a serine-type exopeptidase activity
Aspect: molecular function
Evidence codes: IEA electronic annotation

Genes annotated directly (3):
- CJI97_003865: enables, IEA
- CJI97_004880: enables, IEA
- CJI97_003350: enables, IEA
